RUNX1T1 (RUNX1 partner transcriptional co-repressor 1) (part 1 of 4)
Homo sapiens, TFLink, small- and large-scale evidence

Targets (13324):
A2M, AAAS, AACS, AADAT, AAGAB, AAK1, AAMDC, AAMP, AANAT, AAR2, AARS1, AARS2, AARSD1, AASDH, AASDHPPT, AASS, AATF, ABAT, ABCA1, ABCA2, ABCA3, ABCA5, ABCA7, ABCA8, ABCB1,
ABCB10, ABCB4, ABCB6, ABCB8, ABCB9, ABCC1, ABCC10, ABCC3, ABCC4, ABCC5, ABCC8, ABCD1, ABCD2, ABCD3, ABCD4, ABCE1, ABCF1, ABCF2, ABCF3, ABCG1, ABCG2, ABCG4, ABCG5, ABCG8, ABHD1,
ABHD10, ABHD11, ABHD12, ABHD13, ABHD14A, ABHD14A-ACY1, ABHD14B, ABHD15, ABHD16A, ABHD16B, ABHD17A, ABHD17B, ABHD17C, ABHD18, ABHD2, ABHD3, ABHD4, ABHD5, ABHD6, ABHD8, ABI1, ABI2, ABI3, ABITRAM, ABL1,
ABL2, ABLIM1, ABLIM2, ABLIM3, ABR, ABRACL, ABRAXAS1, ABRAXAS2, ABT1, ABTB1, ABTB2, ABTB3, ACAA1, ACAA2, ACACA, ACACB, ACAD10, ACAD11, ACAD8, ACAD9, ACADM, ACADS, ACADSB, ACADVL, ACAP1,
ACAP2, ACAP3, ACAT1, ACAT2, ACBD3, ACBD4, ACBD5, ACBD6, ACBD7, ACCS, ACD, ACE, ACER2, ACER3, ACHE, ACIN1, ACKR2, ACLY, ACO1, ACO2, ACOT11, ACOT13, ACOT7, ACOT8, ACOT9,
ACOX1, ACOX3, ACOXL, ACP1, ACP2, ACP4, ACP5, ACP6, ACP7, ACRBP, ACSBG1, ACSF2, ACSF3, ACSL1, ACSL3, ACSL4, ACSL5, ACSL6, ACSS1, ACSS2, ACSS3, ACTA2, ACTB, ACTG1, ACTL6A,
ACTL6B, ACTMAP, ACTN1, ACTN2, ACTN3, ACTN4, ACTR10, ACTR1A, ACTR1B, ACTR2, ACTR3, ACTR3B, ACTR5, ACTR6, ACTR8, ACVR1, ACVR1B, ACVR1C, ACVR2A, ACVR2B, ACVRL1, ACY1, ACY3, ACYP1, ACYP2,
ADA, ADA2, ADAD2, ADAM10, ADAM15, ADAM17, ADAM22, ADAM28, ADAM32, ADAM33, ADAM8, ADAM9, ADAMTS1, ADAMTS10, ADAMTS12, ADAMTS15, ADAMTS16, ADAMTS17, ADAMTS18, ADAMTS19, ADAMTS2, ADAMTS3, ADAMTS4, ADAMTS5, ADAMTS8,
ADAMTS9, ADAMTSL4, ADAMTSL5, ADAP1, ADAP2, ADAR, ADARB1, ADARB2, ADAT1, ADAT2, ADAT3, ADCK1, ADCK2, ADCK5, ADCY2, ADCY3, ADCY4, ADCY6, ADCY7, ADCY8, ADCY9, ADCYAP1, ADD1, ADD2, ADD3,
ADGB, ADGRA2, ADGRA3, ADGRB1, ADGRB2, ADGRB3, ADGRD1, ADGRD2, ADGRE2, ADGRE3, ADGRE5, ADGRF3, ADGRG1, ADGRG3, ADGRG5, ADGRG6, ADGRL1, ADGRL2, ADGRL3, ADGRV1, ADH5, ADHFE1, ADI1, ADIPOQ, ADIPOR1,
ADIPOR2, ADISSP, ADK, ADNP, ADNP2, ADO, ADORA1, ADORA2A, ADORA2B, ADPGK, ADPRH, ADPRHL1, ADPRM, ADPRS, ADRA1A, ADRA1B, ADRA1D, ADRA2A, ADRA2B, ADRA2C, ADRB1, ADRM1, ADSL, ADSS1, ADSS2,
AEBP1, AEBP2, AEN, AFAP1, AFDN, AFF1, AFF2, AFF3, AFF4, AFG1L, AFG2A, AFG3L2, AFM, AFMID, AFTPH, AGA, AGAP2, AGAP3, AGAP5, AGBL2, AGBL3, AGBL5, AGFG1, AGFG2, AGGF1,
AGK, AGL, AGO1, AGO2, AGO3, AGPAT1, AGPAT2, AGPAT3, AGPAT5, AGPS, AGRN, AGT, AGTPBP1, AGTR1, AGTRAP, AHCTF1, AHCY, AHCYL1, AHCYL2, AHDC1, AHI1, AHNAK, AHR, AHRR, AHSA1,
AHSA2P, AIDA, AIF1, AIF1L, AIFM1, AIFM3, AIG1, AIMP1, AIMP2, AIP, AIRIM, AJM1, AJUBA, AK1, AK2, AK3, AK4, AK5, AK6, AK7, AK8, AK9, AKAIN1, AKAP1, AKAP10,
AKAP11, AKAP12, AKAP13, AKAP17A, AKAP19, AKAP3, AKAP5, AKAP7, AKAP8, AKAP8L, AKAP9, AKIP1, AKIRIN1, AKIRIN2, AKNA, AKNAD1, AKR1A1, AKR1B1, AKR1B15, AKR1D1, AKR1E2, AKR7A2, AKT1, AKT1S1, AKT2,
AKT3, AKTIP, ALAD, ALAS1, ALCAM, ALDH16A1, ALDH18A1, ALDH1A2, ALDH1A3, ALDH1B1, ALDH1L1, ALDH1L2, ALDH2, ALDH3A2, ALDH3B1, ALDH3B2, ALDH4A1, ALDH5A1, ALDH6A1, ALDH7A1, ALDH9A1, ALDOA, ALDOC, ALG1, ALG10,
ALG10B, ALG11, ALG12, ALG13, ALG14, ALG1L2, ALG2, ALG3, ALG5, ALG6, ALG8, ALG9, ALKAL1, ALKAL2, ALKBH1, ALKBH2, ALKBH3, ALKBH4, ALKBH5, ALKBH6, ALKBH7, ALKBH8, ALMS1, ALOX12B, ALOX5,
ALOX5AP, ALOXE3, ALPK2, ALPL, ALS2, ALS2CL, ALYREF, AMACR, AMD1, AMDHD1, AMDHD2, AMER1, AMFR, AMIGO1, AMIGO2, AMIGO3, AMMECR1, AMMECR1L, AMN, AMN1, AMOT, AMOTL1, AMOTL2, AMPD2, AMPD3,
AMPH, AMZ2, ANAPC1, ANAPC10, ANAPC11, ANAPC13, ANAPC15, ANAPC16, ANAPC2, ANAPC4, ANAPC5, ANAPC7, ANG, ANGEL1, ANGEL2, ANGPTL2, ANGPTL4, ANGPTL6, ANGPTL8, ANK1, ANK2, ANK3, ANKAR, ANKDD1A, ANKDD1B,
ANKFN1, ANKFY1, ANKH, ANKHD1, ANKHD1-EIF4EBP3, ANKIB1, ANKLE1, ANKLE2, ANKMY1, ANKMY2, ANKRA2, ANKRD1, ANKRD10, ANKRD11, ANKRD12, ANKRD13A, ANKRD13B, ANKRD13C, ANKRD13C-DT, ANKRD13D, ANKRD16, ANKRD17, ANKRD18B, ANKRD2, ANKRD20A1,
ANKRD20A2P, ANKRD20A3P, ANKRD22, ANKRD23, ANKRD24, ANKRD26, ANKRD27, ANKRD28, ANKRD29, ANKRD30A, ANKRD30B, ANKRD31, ANKRD33, ANKRD33B, ANKRD34A, ANKRD34B, ANKRD35, ANKRD36, ANKRD36B, ANKRD36C, ANKRD37, ANKRD39, ANKRD40, ANKRD42, ANKRD44,
ANKRD46, ANKRD49, ANKRD50, ANKRD52, ANKRD53, ANKRD54, ANKRD55, ANKRD6, ANKRD62, ANKRD63, ANKRD9, ANKS1A, ANKS1B, ANKS3, ANKS6, ANKUB1, ANKZF1, ANLN, ANO10, ANO6, ANO7, ANO8, ANP32A, ANP32B, ANP32E,
ANPEP, ANTKMT, ANTXR2, ANTXRL, ANXA1, ANXA11, ANXA2, ANXA2R, ANXA3, ANXA4, ANXA5, ANXA6, ANXA7, ANXA8, ANXA9, AOAH, AOPEP, AP1AR, AP1B1, AP1G1, AP1G2, AP1M1, AP1S1, AP1S2, AP1S3,
AP2A1, AP2A2, AP2B1, AP2M1, AP2S1, AP3B1, AP3B2, AP3D1, AP3M1, AP3M2, AP3S1, AP3S2, AP4B1, AP4E1, AP4M1, AP4S1, AP5B1, AP5M1, AP5S1, AP5Z1, APAF1, APBA1, APBA3, APBB1, APBB1IP,
APBB2, APBB3, APC, APC2, APEH, APELA, APEX1, APEX2, APH1A, APH1B, API5, APIP, APLF, APLN, APLP1, APLP2, APMAP, APOA1, APOA5, APOBEC3C, APOBEC3D, APOBEC3F, APOBEC3G, APOBR, APOC2,
APOL2, APOLD1, APOO, APOOL, APP, APPBP2, APPL1, APPL2, APRT, APTX, AQP11, AQP3, AQR, AR, ARAF, ARAP1, ARAP2, ARB2A, ARC, ARCN1, AREG, AREL1, ARF1, ARF3, ARF4,
ARF5, ARF6, ARFGAP1, ARFGAP2, ARFGAP3, ARFGEF1, ARFGEF2, ARFGEF3, ARFIP1, ARFIP2, ARFRP1, ARG2, ARGLU1, ARHGAP1, ARHGAP10, ARHGAP11A, ARHGAP11B, ARHGAP12, ARHGAP15, ARHGAP17, ARHGAP18, ARHGAP19, ARHGAP21, ARHGAP22, ARHGAP23,
ARHGAP24, ARHGAP25, ARHGAP26, ARHGAP27, ARHGAP28, ARHGAP30, ARHGAP31, ARHGAP32, ARHGAP33, ARHGAP39, ARHGAP4, ARHGAP40, ARHGAP42, ARHGAP44, ARHGAP45, ARHGAP5, ARHGAP8, ARHGAP9, ARHGDIA, ARHGDIB, ARHGEF1, ARHGEF10L, ARHGEF11, ARHGEF12, ARHGEF16,
ARHGEF17, ARHGEF18, ARHGEF19, ARHGEF2, ARHGEF25, ARHGEF26, ARHGEF28, ARHGEF3, ARHGEF37, ARHGEF39, ARHGEF4, ARHGEF40, ARHGEF6, ARHGEF7, ARHGEF9, ARID1A, ARID1B, ARID2, ARID3A, ARID3B, ARID3C, ARID4A, ARID4B, ARID5A, ARIH1,
ARIH2, ARIH2OS, ARK2C, ARK2N, ARL1, ARL10, ARL11, ARL13B, ARL14EP, ARL15, ARL16, ARL17A, ARL2, ARL2-SNX15, ARL2BP, ARL3, ARL4A, ARL4D, ARL5A, ARL5B, ARL5C, ARL6, ARL6IP1, ARL6IP4, ARL6IP5,
ARL6IP6, ARL8A, ARL8B, ARMC1, ARMC10, ARMC2, ARMC3, ARMC5, ARMC6, ARMC7, ARMC8, ARMC9, ARMCX1, ARMCX4, ARMCX5, ARMCX6, ARMH1, ARMH3, ARMH4, ARNT, ARPC1A, ARPC1B, ARPC2, ARPC3, ARPC4,
ARPC4-TTLL3, ARPC5, ARPC5L, ARPP19, ARRB1, ARRB2, ARRDC1, ARRDC2, ARRDC3, ARRDC4, ARSA, ARSD, ARSG, ARSK, ARV1, ARVCF, AS3MT, ASAH1, ASAH2, ASAH2B, ASAP1, ASAP2, ASAP3, ASB1, ASB13,
ASB14, ASB2, ASB3, ASB6, ASB7, ASB8, ASCC1, ASCC2, ASCC3, ASCL5, ASDURF, ASF1A, ASF1B, ASGR2, ASH1L, ASH2L, ASIC1, ASIC3, ASL, ASMTL, ASNS, ASNSD1, ASPDH, ASPH, ASPHD1,
ASPHD2, ASPM, ASPNAT, ASPSCR1, ASRGL1, ASTE1, ASTN2, ASXL1, ASXL2, ASZ1, ATAD1, ATAD2, ATAD2B, ATAD3A, ATAD3B, ATAD5, ATAT1, ATCAY, ATE1, ATF1, ATF2, ATF3, ATF4, ATF5, ATF6B,
ATF7, ATF7-NPFF, ATF7IP, ATF7IP2, ATG10, ATG101, ATG12, ATG13, ATG14, ATG16L1, ATG16L2, ATG2A, ATG2B, ATG3, ATG4A, ATG4B, ATG4C, ATG4D, ATG5, ATG7, ATG9A, ATG9B, ATIC, ATL1, ATL2,
ATL3, ATM, ATMIN, ATN1, ATOH1, ATOH8, ATOSA, ATOSB, ATOX1, ATP10D, ATP11A, ATP11B, ATP11C, ATP13A1, ATP13A2, ATP13A3, ATP13A4, ATP1A1, ATP1A3, ATP1B1, ATP1B3, ATP23, ATP2A1, ATP2A2, ATP2A3,
ATP2B1, ATP2B2, ATP2B4, ATP2C1, ATP2C2, ATP4B, ATP5F1A, ATP5F1B, ATP5F1C, ATP5F1D, ATP5F1E, ATP5IF1, ATP5MC1, ATP5MC2, ATP5MC3, ATP5ME, ATP5MF, ATP5MF-PTCD1, ATP5MG, ATP5MJ, ATP5MK, ATP5PB, ATP5PD, ATP5PF, ATP5PO,
ATP6AP1, ATP6AP1L, ATP6AP2, ATP6V0A1, ATP6V0A2, ATP6V0A4, ATP6V0B, ATP6V0C, ATP6V0D1, ATP6V0E1, ATP6V0E2, ATP6V1A, ATP6V1B1, ATP6V1B2, ATP6V1C1, ATP6V1C2, ATP6V1D, ATP6V1E1, ATP6V1E2, ATP6V1F, ATP6V1G1, ATP6V1G2, ATP6V1G2-DDX39B, ATP6V1H, ATP7A,
ATP7B, ATP8A1, ATP8B1, ATP8B2, ATP8B3, ATP8B4, ATP9B, ATPAF1, ATPAF2, ATPSCKMT, ATR, ATRAID, ATRIP, ATRN, ATRNL1, ATRX, ATXN1, ATXN10, ATXN1L, ATXN2, ATXN2L, ATXN3, ATXN7, ATXN7L1, ATXN7L2,
ATXN7L3, ATXN7L3B, AUH, AUNIP, AUP1, AURKA, AURKAIP1, AURKB, AURKC, AUTS2, AVEN, AVIL, AVL9, AVPI1, AVPR1B, AVPR2, AXDND1, AXIN1, AXIN2, AXL, AZI2, AZIN1, AZIN2, AZU1, B2M,
B3GALNT1, B3GALNT2, B3GALT4, B3GALT6, B3GAT3, B3GLCT, B3GNT2, B3GNT4, B3GNT5, B3GNT8, B3GNT9, B4GALNT1, B4GALNT3, B4GALT1, B4GALT2, B4GALT3, B4GALT4, B4GALT5, B4GALT6, B4GALT7, B4GAT1, B9D1, B9D2, BAALC, BABAM1,
BABAM2, BACE1, BACH1, BACH2, BAD, BAG1, BAG2, BAG3, BAG4, BAG5, BAG6, BAHCC1, BAHD1, BAIAP2, BAIAP2L1, BAIAP2L2, BAIAP3, BAK1, BAMBI, BANF1, BANK1, BANP, BAP1, BAP18, BARD1,
BARHL1, BARHL2, BASP1, BATF, BATF2, BATF3, BAX, BAZ1A, BAZ1B, BAZ2A, BAZ2B, BBC3, BBIP1, BBLN, BBOF1, BBS1, BBS10, BBS12, BBS2, BBS4, BBS5, BBS7, BBS9, BBX, BCAM,
BCAN, BCAP29, BCAP31, BCAR1, BCAR3, BCAS2, BCAS3, BCAS4, BCAT1, BCAT2, BCCIP, BCDIN3D, BCKDHA, BCKDHB, BCKDK, BCL10, BCL11A, BCL11B, BCL2, BCL2L1, BCL2L11, BCL2L12, BCL2L13, BCL2L2, BCL3,
BCL6, BCL6B, BCL7A, BCL7B, BCL7C, BCL9, BCL9L, BCLAF1, BCO2, BCOR, BCORL1, BCR, BCS1L, BDH1, BDH2, BDNF, BDP1, BEAN1, BECN1, BECN2, BEGAIN, BEND3, BEND4, BEND5, BEND6,
BEND7, BEST1, BEST3, BET1, BET1L, BFAR, BFSP1, BGLAP, BHLHA15, BHLHE23, BHLHE40, BHLHE41, BHMT2, BICC1, BICD1, BICD2, BICDL1, BICDL2, BICRA, BICRAL, BID, BIK, BIN1, BIN2, BIN3,
BIRC2, BIRC3, BIRC5, BIRC6, BIVM, BIVM-ERCC5, BKGD, BLACE, BLCAP, BLM, BLMH, BLOC1S1, BLOC1S2, BLOC1S3, BLOC1S4, BLOC1S5, BLOC1S5-TXNDC5, BLOC1S6, BLTP1, BLTP2, BLTP3A, BLTP3B, BLVRA, BLVRB, BLZF1,
BMAL1, BMAL2, BMF, BMI1, BMP1, BMP2K, BMP3, BMP4, BMP6, BMP8A, BMP8B, BMPR1A, BMPR1B, BMPR2, BMS1, BNC2, BNIP2, BNIP3, BNIP3L, BOC, BOD1, BOD1L1, BOLA1, BOLA3, BOLL,
BOP1, BORA, BORCS5, BORCS7, BORCS7-ASMT, BORCS8, BPGM, BPHL, BPI, BPIFA3, BPNT2, BPTF, BRAF, BRAP, BRAT1, BRCA1, BRCA2, BRCC3, BRD1, BRD10, BRD2, BRD3, BRD3OS, BRD4, BRD7,
BRD8, BRD9, BRF1, BRF2, BRI3, BRI3BP, BRINP2, BRIP1, BRIX1, BRK1, BRME1, BRMS1, BRMS1L, BROX, BRPF1, BRPF3, BRSK1, BRSK2, BRWD1, BRWD3, BSCL2, BSDC1, BSG, BSN, BSPRY,
BST2, BSX, BTAF1, BTBD1, BTBD10, BTBD18, BTBD19, BTBD2, BTBD3, BTBD6, BTBD7, BTBD8, BTBD9, BTC, BTD, BTF3, BTF3L4, BTG1, BTG3, BTK, BTLA, BTN1A1, BTN2A2, BTN3A3, BTNL9,
BTRC, BUB1, BUB1B, BUB3, BUD13, BUD23, BUD31, BYSL, BZW1, BZW2, C10orf105, C10orf143, C10orf62, C10orf90, C11orf21, C11orf24, C11orf65, C11orf68, C11orf71, C11orf87, C11orf91, C11orf96, C11orf97, C11orf98, C12orf43,
C12orf56, C12orf57, C12orf60, C12orf76, C13orf42, C13orf46, C14orf119, C14orf93, C15orf40, C15orf61, C15orf62, C16orf46, C16orf54, C16orf86, C16orf95, C17orf100, C17orf113, C17orf58, C17orf67, C17orf75, C18orf21, C18orf32, C18orf54, C18orf63, C19orf12,
C19orf25, C19orf38, C19orf44, C19orf47, C19orf48P, C19orf53, C19orf73, C19orf81, C1D, C1GALT1, C1GALT1C1, C1GALT1C1L, C1orf105, C1orf122, C1orf159, C1orf162, C1orf167, C1orf174, C1orf198, C1orf21, C1orf216, C1orf232, C1orf35, C1orf50, C1orf52,
C1orf53, C1orf56, C1orf74, C1QBP, C1QL1, C1QL3, C1QL4, C1QTNF1, C1QTNF12, C1QTNF6, C1RL, C2, C20orf144, C20orf203, C21orf58, C21orf91, C22orf15, C22orf23, C22orf39, C22orf46P, C2CD2L, C2CD3, C2CD4C, C2CD5, C2orf15,
C2orf42, C2orf68, C2orf69, C2orf76, C2orf81, C2orf92, C3, C3orf18, C3orf38, C3orf52, C3orf70, C3orf80, C3orf86P, C4orf33, C4orf36, C4orf46, C5, C5AR1, C5AR2, C5orf15, C5orf22, C5orf24, C5orf34, C5orf47, C5orf58,
C6orf120, C6orf132, C6orf136, C6orf47, C6orf52, C6orf58, C6orf62, C7orf25, C8G, C8orf33, C8orf44, C8orf58, C8orf74, C8orf76, C8orf82, C9, C9orf40, C9orf43, C9orf72, C9orf78, C9orf85, CA10, CA11, CA12, CA13,
CA2, CA3, CA4, CA5B, CA8, CAAP1, CAB39, CAB39L, CABIN1, CABLES1, CABLES2, CABP1, CABP2, CACFD1, CACHD1, CACNA1C, CACNA1D, CACNA1G, CACNA1H, CACNA1S, CACNA2D1, CACNA2D2, CACNA2D4, CACNB1, CACNB2,
CACNB3, CACNB4, CACNG2, CACNG5, CACNG7, CACTIN, CACUL1, CACYBP, CAD, CADM2, CADM4, CADPS, CADPS2, CAGE1, CALB1, CALB2, CALCA, CALCB, CALCOCO1, CALCOCO2, CALHM1, CALHM2, CALHM6, CALM1, CALM2,
CALM3, CALML4, CALML6, CALR, CALR3, CALU, CALY, CAMK1, CAMK1D, CAMK2B, CAMK2D, CAMK2G, CAMK2N1, CAMK2N2, CAMK4, CAMKK1, CAMKK2, CAMKMT, CAMKV, CAMLG, CAMP, CAMSAP1, CAMSAP2, CAMSAP3, CAMTA1,
CAMTA2, CAND1, CAND2, CANT1, CANX, CAP1, CAPG, CAPN1, CAPN10, CAPN12, CAPN14, CAPN15, CAPN2, CAPN3, CAPN5, CAPN7, CAPNS1, CAPRIN1, CAPRIN2, CAPS2, CAPZA1, CAPZA2, CAPZB, CARD10, CARD14,
CARD19, CARD8, CARD9, CARF, CARHSP1, CARINH, CARM1, CARMIL1, CARMIL2, CARMIL3, CARNMT1, CARNS1, CARS1, CARS2, CASC3, CASD1, CASK, CASKIN2, CASP1, CASP2, CASP3, CASP6, CASP7, CASP8, CASP9,
CASS4, CAST, CASTOR1, CASTOR3P, CASZ1, CAT, CATSPER1, CATSPERD, CATSPERE, CATSPERG, CATSPERQ, CAV1, CBFA2T2, CBFA2T3, CBFB, CBL, CBLB, CBLL1, CBLN2, CBLN3, CBR4, CBX1, CBX2, CBX3, CBX4,
CBX5, CBX6, CBX7, CBX8, CBY1, CC2D1A, CC2D1B, CC2D2B, CCAR1, CCAR2, CCDC102A, CCDC102B, CCDC106, CCDC107, CCDC110, CCDC112, CCDC116, CCDC117, CCDC12, CCDC120, CCDC121, CCDC122, CCDC124, CCDC125, CCDC126,
CCDC127, CCDC13, CCDC134, CCDC136, CCDC137, CCDC138, CCDC14, CCDC142, CCDC146, CCDC148, CCDC15, CCDC150, CCDC157, CCDC159, CCDC163, CCDC166, CCDC167, CCDC169, CCDC170, CCDC171, CCDC174, CCDC175, CCDC177, CCDC18, CCDC180,
CCDC181, CCDC183, CCDC184, CCDC185, CCDC186, CCDC191, CCDC194, CCDC22, CCDC24, CCDC25, CCDC28A, CCDC28A-AS1, CCDC28B, CCDC3, CCDC30, CCDC32, CCDC34, CCDC38, CCDC39, CCDC40, CCDC42, CCDC43, CCDC47, CCDC51, CCDC57,
CCDC59, CCDC6, CCDC61, CCDC62, CCDC63, CCDC66, CCDC68, CCDC69, CCDC7, CCDC71, CCDC71L, CCDC74A, CCDC77, CCDC82, CCDC83, CCDC85A, CCDC85B, CCDC85C, CCDC86, CCDC87, CCDC88A, CCDC88B, CCDC88C, CCDC9, CCDC90B,
CCDC91, CCDC92, CCDC93, CCDC97, CCER2, CCHCR1, CCL17, CCL19, CCL22, CCL24, CCL25, CCL27, CCL28, CCL3L1, CCL4, CCL4L1, CCM2, CCM2L, CCN1, CCN3, CCN5, CCNA2, CCNB1, CCNB1IP1, CCNB2,
CCNC, CCND1, CCND2, CCND3, CCNDBP1, CCNE1, CCNE2, CCNF, CCNG1, CCNG2, CCNH, CCNI, CCNJ, CCNJL, CCNK, CCNL1, CCNL2, CCNO, CCNQ, CCNT1, CCNT2, CCNY, CCNYL1, CCP110, CCPG1,
CCR1, CCR10, CCR5, CCR7, CCRL2, CCS, CCSAP, CCSER1, CCSER2, CCT2, CCT3, CCT4, CCT5, CCT6A, CCT6B, CCT7, CCT8, CCZ1, CCZ1B, CD109, CD151, CD164, CD200, CD200R1, CD226,
CD24, CD244, CD247, CD248, CD274, CD2AP, CD2BP2, CD300A, CD300C, CD300H, CD300LB, CD300LD, CD300LF, CD300LG, CD302, CD320, CD33, CD34, CD37, CD3E, CD4, CD40, CD44, CD46, CD47,
CD48, CD55, CD58, CD59, CD6, CD63, CD68, CD7, CD70, CD72, CD74, CD79B, CD80, CD81, CD82, CD83, CD86, CD8A, CD99, CD99L2, CDADC1, CDAN1, CDC123, CDC14A, CDC14B,
CDC16, CDC20, CDC20B, CDC23, CDC25A, CDC25B, CDC25C, CDC26, CDC27, CDC34, CDC37, CDC37L1, CDC40, CDC42, CDC42BPB, CDC42BPG, CDC42EP2, CDC42EP3, CDC42EP4, CDC42SE1, CDC42SE2, CDC45, CDC50A, CDC5L, CDC6,
CDC7, CDC73, CDCA2, CDCA3, CDCA4, CDCA5, CDCA7, CDCA7L, CDCA8, CDCP2, CDH1, CDH15, CDH17, CDH2, CDH20, CDH22, CDH23, CDH24, CDH26, CDH3, CDH5, CDH7, CDHR1, CDHR2, CDHR3,
CDIN1, CDIP1, CDIPT, CDK1, CDK10, CDK11A, CDK11B, CDK12, CDK13, CDK14, CDK16, CDK17, CDK18, CDK19, CDK2, CDK20, CDK2AP1, CDK2AP2, CDK3, CDK4, CDK5, CDK5R1, CDK5RAP1, CDK5RAP2, CDK5RAP3,
CDK6, CDK7, CDK8, CDK9, CDKL1, CDKL2, CDKL3, CDKL5, CDKN1A, CDKN1B, CDKN1C, CDKN2A, CDKN2AIP, CDKN2C, CDKN2D, CDKN3, CDNF, CDO1, CDON, CDPF1, CDR2, CDR2L, CDS1, CDS2, CDT1,
CDV3, CDX1, CDX2, CDYL, CDYL2, CEACAM19, CEACAM21, CEACAM4, CEACAM5, CEACAM7, CEBPA, CEBPB, CEBPD, CEBPE, CEBPG, CEBPZ, CEBPZOS, CECR2, CELA3B, CELF1, CELF2, CELF4, CELF5, CELF6, CELSR1,
CELSR2, CELSR3, CEMIP, CEMIP2, CEMP1, CENATAC, CENPA, CENPB, CENPBD1P, CENPC, CENPE, CENPF, CENPH, CENPI, CENPK, CENPL, CENPM, CENPN, CENPO, CENPP, CENPQ, CENPS, CENPS-CORT, CENPT, CENPU,
CENPV, CENPW, CENPX, CEP104, CEP112, CEP120, CEP131, CEP135, CEP15, CEP152, CEP162, CEP164, CEP170, CEP19, CEP192, CEP20, CEP250, CEP290, CEP295, CEP350, CEP41, CEP43, CEP44, CEP55, CEP57,
CEP57L1, CEP63, CEP68, CEP70, CEP72, CEP76, CEP78, CEP83, CEP85, CEP85L, CEP89, CEP95, CEP97, CEPT1, CERCAM, CERK, CERKL, CERS1, CERS2, CERS4, CERS5, CERS6, CERT1, CES2, CETN2,
CETN3, CFAP100, CFAP119, CFAP144, CFAP157, CFAP161, CFAP184, CFAP20, CFAP206, CFAP20DC, CFAP210, CFAP221, CFAP251, CFAP263, CFAP276, CFAP298, CFAP298-TCP10L, CFAP299, CFAP36, CFAP410, CFAP418, CFAP43, CFAP46, CFAP53, CFAP54,
CFAP57, CFAP58, CFAP61, CFAP65, CFAP68, CFAP69, CFAP70, CFAP73, CFAP77, CFAP96, CFAP97, CFAP97D1, CFAP99, CFB, CFD, CFDP1, CFL1, CFL2, CFLAR, CFP, CFTR, CGAS, CGB7, CGGBP1, CGN,
CGREF1, CGRRF1, CH25H, CHAC1, CHAC2, CHAD, CHAF1A, CHAF1B, CHAMP1, CHAT, CHCHD1, CHCHD10, CHCHD2, CHCHD3, CHCHD4, CHCHD5, CHCHD6, CHCHD7, CHCT1, CHD1, CHD1L, CHD2, CHD3, CHD4, CHD6,
CHD7, CHD8, CHD9, CHEK1, CHEK2, CHERP, CHFR, CHGB, CHI3L1, CHIC2, CHID1, CHIT1, CHKA, CHKB, CHKB-CPT1B, CHL1, CHLSN, CHML, CHMP1A, CHMP1B, CHMP2A, CHMP2B, CHMP3, CHMP4A, CHMP4B,
CHMP4C, CHMP5, CHMP6, CHMP7, CHN1, CHORDC1, CHP1, CHPF, CHPF2, CHPT1, CHRAC1, CHRD, CHRDL1, CHRM3, CHRM4, CHRNA3, CHRNA4, CHRNA5, CHRNB2, CHRNB4, CHRNE, CHST1, CHST10, CHST11, CHST12,
CHST13, CHST14, CHST2, CHST5, CHST6, CHST7, CHSY1, CHSY3, CHTF18, CHTF8, CHTOP, CHUK, CHURC1, CHURC1-FNTB, CIAO1, CIAO2A, CIAO2B, CIAO3, CIAPIN1, CIART, CIB1, CIB2, CIB3, CIBAR1, CIC,
CIDEA, CIDEB, CILK1, CILP2, CIMAP1B, CIMAP1D, CIMIP1, CIMIP2C, CIMIP6, CINP, CIP2A, CIPC, CIRBP, CIROZ, CIRSR, CISD1, CISD2, CISD3, CISH, CIT, CITED1, CITED2, CITED4, CIZ1, CKAP2,
CKAP2L, CKAP4, CKAP5, CKB, CKLF, CKLF-CMTM1, CKM, CKS1B, CKS2, CLASP1, CLASP2, CLASRP, CLBA1, CLCA1, CLCC1, CLCF1, CLCN1, CLCN2, CLCN3, CLCN5, CLCN6, CLCN7, CLDN1, CLDN10, CLDN11,
CLDN12, CLDN16, CLDN20, CLDN23, CLDN3, CLDN4, CLDN6, CLDN7, CLDND1, CLDND2, CLEC10A, CLEC11A, CLEC12A, CLEC16A, CLEC2L, CLEC3B, CLEC4A, CLEC4C, CLEC4D, CLGN, CLHC1, CLIC1, CLIC3, CLIC4, CLIC6,
CLINT1, CLIP1, CLIP2, CLIP3, CLIP4, CLK1, CLK2, CLK3, CLK4, CLMN, CLN3, CLN5, CLN6, CLN8, CLNK, CLNS1A, CLOCK, CLP1, CLPB, CLPP, CLPS, CLPSL2, CLPTM1, CLPTM1L, CLPX,
CLSPN, CLSTN1, CLSTN3, CLTA, CLTB, CLTC, CLTCL1, CLU, CLUH, CLUL1, CLXN, CLYBL, CMAS, CMBL, CMC1, CMC2, CMC4, CMIP, CMPK1, CMPK2, CMSS1, CMTM2, CMTM3, CMTM4, CMTM6,
CMTM7, CMTM8, CMTR1, CMTR2, CNBD2, CNBP, CNDP2, CNEP1R1, CNGA1, CNGA4, CNGB1, CNIH1, CNIH2, CNIH3, CNIH4, CNKSR2, CNKSR3, CNMD, CNN2, CNN3, CNNM2, CNNM3, CNNM4, CNOT1, CNOT10,
CNOT11, CNOT12, CNOT2, CNOT3, CNOT4, CNOT6, CNOT6L, CNOT7, CNOT8, CNOT9, CNP, CNPPD1, CNPY1, CNPY2, CNPY3, CNPY4, CNR1, CNR2, CNRIP1, CNST, CNTD1, CNTLN, CNTN2, CNTNAP2, CNTNAP3B,
CNTRL, CNTROB, COA1, COA3, COA4, COA5, COA6, COA7, COA8, COASY, COBLL1, COCH, COG1, COG2, COG3, COG4, COG5, COG6, COG7, COG8, COIL, COL13A1, COL14A1, COL16A1, COL17A1,
COL19A1, COL1A1, COL20A1, COL21A1, COL23A1, COL24A1, COL27A1, COL28A1, COL2A1, COL4A2, COL6A1, COL6A2, COL7A1, COL8A2, COL9A2, COL9A3, COLEC11, COLGALT1, COLGALT2, COMMD1, COMMD10, COMMD2, COMMD3, COMMD3-BMI1, COMMD4,
COMMD5, COMMD6, COMMD7, COMMD8, COMMD9, COMT, COMTD1, COP1, COPA, COPB1, COPB2, COPE, COPG1, COPG2, COPRS, COPS2, COPS3, COPS4, COPS5, COPS6, COPS7A, COPS7B, COPS8, COPS9, COPZ1,
COPZ2, COQ10A, COQ10B, COQ2, COQ3, COQ4, COQ5, COQ6, COQ7, COQ8A, COQ8B, COQ9, CORIN, CORO1A, CORO1B, CORO1C, CORO2A, CORO6, CORO7, CORO7-PAM16, CORT, COTL1, COX10, COX11, COX14,
COX15, COX17, COX18, COX19, COX20, COX4I1, COX5A, COX5B, COX6A1, COX6B1, COX6B2, COX6C, COX7A2, COX7A2L, COX7C, COX8A, COXFA4, COXFA4L2, COXFA4L3, CPA1, CPA3, CPA5, CPAMD8, CPAP, CPB1,
CPD, CPE, CPEB1, CPEB2, CPEB3, CPEB4, CPED1, CPLANE1, CPLANE2, CPLX1, CPLX2, CPM, CPN1, CPNE1, CPNE2, CPNE3, CPNE5, CPNE7, CPNE8, CPOX, CPPED1, CPQ, CPSF1, CPSF2, CPSF3,
CPSF4, CPSF4L, CPSF6, CPSF7, CPT1A, CPT1B, CPT1C, CPT2, CPTP, CPXM1, CR1, CRABP1, CRABP2, CRACD, CRACDL, CRACR2A, CRACR2B, CRADD, CRAMP1, CRAT, CRB1, CRBN, CRCP, CREB1, CREB3,
CREB3L1, CREB3L2, CREB3L3, CREB3L4, CREB5, CREBBP, CREBL2, CREBRF, CREBZF, CREG1, CREG2, CRELD1, CRELD2, CREM, CRHR1, CRIM1, CRIP1, CRIP2, CRIPAK, CRIPT, CRISPLD1, CRISPLD2, CRK, CRKL, CRLF1,
CRLF3, CRLS1, CRMP1, CRNKL1, CROCC, CROCC2, CROT, CRPPA, CRTAC1, CRTAP, CRTC1, CRTC2, CRTC3, CRY1, CRY2, CRYBG1, CRYBG3, CRYGN, CRYL1, CRYZ, CRYZL1, CS, CSAD, CSDC2, CSDE1,
CSE1L, CSF1R, CSF2RA, CSF2RB, CSF3R, CSGALNACT1, CSGALNACT2, CSH1, CSK, CSKMT, CSNK1A1, CSNK1D, CSNK1E, CSNK1G1, CSNK1G2, CSNK1G3, CSNK2A1, CSNK2A2, CSNK2B, CSPG5, CSPP1, CSRNP1, CSRNP2, CSRP1, CSRP2,
CST3, CST7, CST9, CSTB, CSTF1, CSTF2, CSTF2T, CSTF3, CSTPP1, CT62, CTAGE1, CTBP1, CTBP2, CTBS, CTC1, CTCF, CTDNEP1, CTDP1, CTDSP1, CTDSP2, CTDSPL, CTDSPL2, CTH, CTHRC1, CTIF,
CTNNA1, CTNNA2, CTNNA3, CTNNAL1, CTNNB1, CTNNBIP1, CTNNBL1, CTNS, CTPS1, CTR9, CTRB1, CTRB2, CTRC, CTSA, CTSB, CTSC, CTSD, CTSF, CTSG, CTSH, CTSK, CTSV, CTSW, CTSZ, CTTN,
CTTNBP2, CTTNBP2NL, CTU1, CTU2, CTXN1, CUBN, CUEDC1, CUEDC2, CUL1, CUL2, CUL3, CUL4A, CUL4B, CUL5, CUL7, CUL9, CUTA, CUTC, CUX1, CUX2, CWC15, CWC22, CWC25, CWC27, CWF19L1,
CWF19L2, CX3CR1, CXADR, CXCL1, CXCL12, CXCL16, CXCL2, CXCL3, CXCL6, CXCL8, CXCR2, CXCR3, CXCR4, CXCR5, CXorf38, CXorf58, CXorf65, CXXC1, CXXC5, CYB561, CYB561A3, CYB561D1, CYB561D2, CYB5A, CYB5B,
CYB5D1, CYB5D2, CYB5R1, CYB5R3, CYB5R4, CYB5R5, CYBA, CYBC1, CYBRD1, CYC1, CYCS, CYFIP1, CYFIP2, CYGB, CYLD, CYP11A1, CYP19A1, CYP1A1, CYP20A1, CYP24A1, CYP26A1, CYP26C1, CYP27B1, CYP2D7, CYP2E1,
CYP2F1, CYP2R1, CYP2S1, CYP2U1, CYP2W1, CYP39A1, CYP46A1, CYP4F22, CYP4F3, CYP4V2, CYP4X1, CYP51A1, CYREN, CYRIA, CYRIB, CYS1, CYSRT1, CYSTM1, CYTH1, CYTH2, CYTH3, CYTH4, CYTIP, CYTL1, CZIB,
D2HGDH, DAAM1, DAB1, DAB2, DAB2IP, DACH1, DACT1, DACT2, DACT3, DAD1, DAG1, DAGLA, DAGLB, DALRD3, DAND5, DAO, DAP, DAP3, DAPK1, DAPK2, DAPK3, DAPP1, DARS1, DARS2, DAXX,
DAZAP1, DAZAP2, DBF4, DBF4B, DBI, DBN1, DBNDD1, DBNDD2, DBNL, DBP, DBR1, DBT, DCAF1, DCAF11, DCAF12, DCAF13, DCAF15, DCAF16, DCAF17, DCAF4, DCAF5, DCAF6, DCAF7, DCAF8, DCAKD,
DCANP1, DCBLD1, DCBLD2, DCDC2, DCDC2C, DCK, DCLK1, DCLK2, DCLK3, DCLRE1A, DCLRE1B, DCLRE1C, DCP1A, DCP1B, DCP2, DCPH1, DCTD, DCTN1, DCTN2, DCTN3, DCTN4, DCTN5, DCTN6, DCTPP1, DCUN1D1,
DCUN1D2, DCUN1D3, DCUN1D4, DCUN1D5, DCXR, DDA1, DDAH1, DDAH2, DDB1, DDB2, DDHD1, DDHD2, DDI2, DDIAS, DDIT3, DDIT4, DDN, DDOST, DDR1, DDRGK1, DDX1, DDX10, DDX11, DDX17, DDX18,
DDX19A, DDX19B, DDX21, DDX23, DDX24, DDX25, DDX27, DDX28, DDX31, DDX39A, DDX39B, DDX3X, DDX4, DDX41, DDX42, DDX46, DDX47, DDX49, DDX5, DDX50, DDX51, DDX52, DDX54, DDX55, DDX56,
DDX59, DDX6, DDX60, DDX60L, DEAF1, DECR1, DECR2, DEDD, DEDD2, DEF6, DEF8, DEGS1, DEK, DELE1, DEMA1, DENND10, DENND11, DENND1A, DENND1B, DENND1C, DENND2A, DENND2B, DENND2C, DENND2D, DENND3,
DENND4A, DENND4B, DENND4C, DENND5A, DENND5B, DENND6A, DENND6B, DENR, DEPDC1, DEPDC1B, DEPDC4, DEPDC5, DEPDC7, DEPTOR, DERA, DERL1, DERL2, DERL3, DERPC, DESI1, DESI2, DET1, DEXI, DFFA, DFFB,
DGAT1, DGAT2, DGCR2, DGCR6L, DGCR8, DGKA, DGKD, DGKE, DGKG, DGKH, DGKI, DGKQ, DGKZ, DGLUCY, DGUOK, DHCR24, DHCR7, DHDDS, DHDH, DHFR, DHFR2, DHODH, DHPS, DHRS1, DHRS11,
DHRS12, DHRS13, DHRS2, DHRS3, DHRS4, DHRS4L2, DHRS7, DHRS7B, DHRS9, DHRSX, DHTKD1, DHX15, DHX16, DHX29, DHX30, DHX32, DHX33, DHX34, DHX35, DHX36, DHX37, DHX38, DHX40, DHX57, DHX58,
DHX8, DHX9, DIABLO, DIAPH1, DIAPH2, DIAPH3, DICER1, DIDO1, DIMT1, DIO1, DIP2A, DIP2B, DIP2C, DIPK1A, DIPK1B, DIPK2A, DIRAS1, DIS3, DIS3L, DIS3L2, DISC1, DISP2, DISP3, DIXDC1, DKC1,
DKK2, DKKL1, DLAT, DLC1, DLD, DLEC1, DLEU1, DLEU7, DLG1, DLG2, DLG4, DLG5, DLGAP1, DLGAP2, DLGAP4, DLGAP5, DLL1, DLL3, DLST, DLX1, DLX2, DLX4, DLX6, DMAC2, DMAC2L,
DMAP1, DMC1, DMGDH, DMKN, DMPK, DMTF1, DMTN, DMWD, DMXL1, DMXL2, DNA2, DNAAF1, DNAAF10, DNAAF11, DNAAF19, DNAAF3, DNAAF4, DNAAF5, DNAAF8, DNAAF9, DNAH1, DNAH10, DNAH10OS, DNAH12, DNAH14,
DNAH17, DNAH2, DNAH6, DNAH7, DNAH8, DNAI1, DNAI3, DNAI4, DNAI7, DNAJA1, DNAJA2, DNAJA3, DNAJA4, DNAJB1, DNAJB11, DNAJB12, DNAJB13, DNAJB14, DNAJB2, DNAJB4, DNAJB5, DNAJB6, DNAJB9, DNAJC1, DNAJC10,
DNAJC11, DNAJC12, DNAJC13, DNAJC14, DNAJC16, DNAJC17, DNAJC18, DNAJC19, DNAJC2, DNAJC21, DNAJC24, DNAJC25, DNAJC25-GNG10, DNAJC27, DNAJC28, DNAJC3, DNAJC30, DNAJC4, DNAJC5, DNAJC6, DNAJC7, DNAJC8, DNAJC9, DNAL1, DNAL4,
DNALI1, DNASE1, DNASE1L1, DNASE2, DNER, DNHD1, DNLZ, DNM1, DNM1L, DNM2, DNM3, DNMBP, DNMT1, DNMT3A, DNMT3B, DNPEP, DNPH1, DNTT, DNTTIP1, DNTTIP2, DOC2A, DOCK10, DOCK11, DOCK2, DOCK3,
DOCK4, DOCK5, DOCK6, DOCK7, DOCK8, DOHH, DOK1, DOK2, DOK3, DOK4, DOK6, DOK7, DOLK, DOLPP1, DONSON, DOP1A, DOP1B, DORIP1, DOT1L, DPAGT1, DPCD, DPEP1, DPEP2, DPF1, DPF2,
DPF3, DPH1, DPH2, DPH3, DPH5, DPH6, DPH7, DPM1, DPM2, DPM3, DPP3, DPP7, DPP8, DPP9, DPY19L1, DPY19L2, DPY19L3, DPY19L4, DPY30, DPYD, DPYSL2, DPYSL3, DPYSL5, DR1, DRAM1,
DRAM2, DRAP1, DRC10, DRC3, DRC4, DRC5, DRC7, DRC8, DRC9, DRD3, DRD4, DRG1, DRG2, DROSHA, DSC2, DSCAM, DSCC1, DSE, DSEL, DSG2, DSN1, DSP, DST, DSTN, DSTYK,
DTD1, DTD2, DTHD1, DTL, DTNA, DTNB, DTNBP1, DTWD1, DTWD2, DTX1, DTX2, DTX3, DTX3L, DTX4, DTYMK, DUS1L, DUS2, DUS3L, DUS4L, DUSP1, DUSP10, DUSP11, DUSP12, DUSP13B, DUSP14,
DUSP15, DUSP16, DUSP18, DUSP19, DUSP2, DUSP22, DUSP23, DUSP28, DUSP3, DUSP4, DUSP5, DUSP6, DUSP7, DUSP8, DUSP9, DUT, DVL1, DVL2, DVL3, DXO, DYDC2, DYM, DYNC1H1, DYNC1I1, DYNC1I2,
DYNC1LI1, DYNC1LI2, DYNC2H1, DYNC2I1, DYNC2I2, DYNC2LI1, DYNLL1, DYNLL2, DYNLRB1, DYNLT1, DYNLT2, DYNLT2B, DYNLT3, DYNLT4, DYNLT5, DYRK1A, DYRK2, DYRK3, DYRK4, DYSF, DZANK1, DZIP1, DZIP1L, DZIP3, E2F1,
E2F2, E2F3, E2F4, E2F5, E2F6, E2F7, E2F8, E4F1, EAF1, EAF2, EAPP, EARS2, EBAG9, EBF2, EBF3, EBF4, EBNA1BP2, EBP, EBPL, ECD, ECE1, ECE2, ECH1, ECHDC1, ECHDC2,
ECHS1, ECI1, ECI2, ECPAS, ECRG4, ECSIT, ECT2, EDA, EDARADD, EDC3, EDC4, EDDM13, EDEM1, EDEM2, EDEM3, EDF1, EDIL3, EDN2, EDRF1, EEA1, EED, EEF1A1, EEF1AKMT1, EEF1AKMT2, EEF1AKMT3
